Organism: Mus musculus
Source: Mouse Genome Informatics, Mammalian Phenotype annotations of single-gene genotypes

Genes whose perturbation gives this phenotype (1):
- Ds (disorganization): Ds/Ds<+> PMID:13587873

Phenotype: mirror image duplication
during embryogenesis a second structure develops with its parts arranged in a reversal of right and left orientation
Identifier: MP:0009470
Parent terms: is a abnormal developmental patterning
